Organism: Gallus gallus
Source: Gene Ontology annotations
Aspect: biological process
Evidence codes: IBA biological aspect of ancestor; IEA electronic annotation; IMP mutant phenotype; ISS sequence or structural similarity

Genes annotated directly (6):
- BRE (brain and reproductive organ-expressed (TNFRSF1A modulator)): involved in, IBA; IEA; ISS
- CSNK2A1 (casein kinase 2 alpha 1): involved in, IBA; ISS
- EYA1 (EYA transcriptional coactivator and phosphatase 1): involved in, ISS
- REV1 (REV1, DNA directed polymerase): involved in, IMP PMID:15988022
- TDP2 (tyrosyl-DNA phosphodiesterase 2): involved in, ISS; IBA
- TRIP13 (thyroid hormone receptor interactor 13): involved in, ISS

Genes annotated directly: involved in, IEA (22):
PLK1, PARP9, LIG4, SETX, NHEJ1, ACTR5, TDP1, WRN, HELLS, BRCA1, RDM1, MRE11, CSNK2A2, EXD2, SMCHD1, POLQ, MEIOC, BRCA2, INO80, XRCC5, XRCC4, DTX3L

Genes annotated directly: involved in, IBA (5):
- POLN (DNA polymerase nu)
- ZGRF1 (zinc finger GRF-type containing 1)
- RNF169 (ring finger protein 169)
- MPND (MPN domain containing)
- ACTR8 (ARP8 actin-related protein 8 homolog)

Genes annotated directly: involved in, IEA; ISS (4):
- ABRAXAS1 (abraxas 1, BRCA1 A complex subunit)
- DDX1 (DEAD-box helicase 1)
- EYA3 (EYA transcriptional coactivator and phosphatase 3)
- NBN (nibrin)

Genes annotated directly: involved in, IBA; IEA (13):
A0A8V0XVJ6, ATM, ATR, BRCC3, EME1, EME2, HPF1, LIG3, MTA1, PARP1, PARP3, PRKDC, TNKS1BP1

Genes annotated directly: involved in, IEA; IBA (5):
RNF8, APLF, RNF168, UIMC1, RAD50

Further genes annotated to more specific terms (97):
- NUCKS1 (nuclear casein kinase and cyclin dependent kinase substrate 1)
- TP53BP1 (tumor protein p53 binding protein 1)
- NAIF1 (nuclear apoptosis inducing factor 1)
- XRCC3 (X-ray repair cross complementing 3)
- RAD51 (RAD51 recombinase)
- NABP1 (nucleic acid binding protein 1)
- LOC424727 (structure-specific endonuclease subunit SLX1-like)
- RNF138 (ring finger protein 138)
- RMI1 (RecQ mediated genome instability 1)
- FANCB (Fanconi anemia complementation group B)
- AP5Z1 (adaptor related protein complex 5 zeta 1 subunit)
- A0A8V1AF36
- RECQL5 (RecQ like helicase 5)
- XRCC6 (X-ray repair cross complementing 6)
- YY2 (YY2 transcription factor)
- RAD51D (RAD51 paralog D)
- FIGNL1 (fidgetin like 1)
- DCLRE1B (DNA cross-link repair 1B)
- PRPF19 (pre-mRNA processing factor 19)
- NSMCE1 (NSE1 homolog, SMC5-SMC6 complex component)
- SMARCAL1 (SWI/SNF related, matrix associated, actin dependent regulator of chromatin, subfamily a like 1)
- POLL (DNA polymerase lambda)
- DNTT (DNA nucleotidylexotransferase)
- FANCD2 (Fanconi anemia complementation group D2)
- RAD51B (RAD51 paralog B)
- PALB2 (partner and localizer of BRCA2)
- HSF2BP (heat shock transcription factor 2 binding protein)
- FAN1 (FANCD2/FANCI-associated nuclease 1)
- RAD54B (RAD54 homolog B (S. cerevisiae))
- NSMCE2 (NSE2/MMS21 homolog, SMC5-SMC6 complex SUMO ligase)
- FANCM (Fanconi anemia complementation group M)
- UVRAG (UV radiation resistance associated)
- A0A8V0X4Y2
- MAD2L2 (mitotic arrest deficient 2 like 2)
- FIRRM (FIGNL1 interacting regulator of recombination and mitosis)
- SLX4 (SLX4 structure-specific endonuclease subunit homolog)
- BLM (Bloom syndrome RecQ like helicase)
- DMC1 (DNA meiotic recombinase 1)
- XRCC2 (X-ray repair cross complementing 2)
- HMCES (5-hydroxymethylcytosine binding, ES cell specific)
- MCM9 (minichromosome maintenance 9 homologous recombination repair factor)
- DCLRE1C (DNA cross-link repair 1C)
- DCLRE1A (DNA cross-link repair 1A)
- NIPBLZ (NIPBL cohesin loading factor Z)
- HTATSF1 (HIV-1 Tat specific factor 1)
- CHD4 (chromodomain helicase DNA binding protein 4)
- RPA2 (replication protein A2)
- SMC6 (structural maintenance of chromosomes 6)
- BRIP1 (BRCA1 interacting protein C-terminal helicase 1)
- RBBP8 (RB binding protein 8, endonuclease)
- POLB (DNA polymerase beta)
- CDK1 (cyclin dependent kinase 1)
- NIPBL (NIPBL cohesin loading factor)
- INTS3 (integrator complex subunit 3)
- RPA1 (replication protein A1)
- PAXX (PAXX non-homologous end joining factor)
- FBXO18 (F-box protein, helicase, 18)
- TOP3A (topoisomerase (DNA) III alpha)
- RECQL (RecQ like helicase)
- SPO11 (SPO11, initiator of meiotic double stranded breaks)
- MCM2 (minichromosome maintenance complex component 2)
- LOC101748706 (ATP-dependent DNA helicase Q4-like)
- DNA2 (DNA replication helicase/nuclease 2)
- ZMYND8 (zinc finger MYND-type containing 8)
- SMC5 (structural maintenance of chromosomes 5)
- MMS22L (MMS22 like, DNA repair protein)
- HELQ (helicase, POLQ-like)
- SFR1 (SWI5 dependent homologous recombination repair protein 1)
- REV3L (REV3 like, DNA directed polymerase zeta catalytic subunit)
- SAMHD1 (SAM and HD domain containing deoxynucleoside triphosphate triphosphohydrolase 1)
- RAD21L1 (RAD21 cohesin complex component like 1)
- ERCC4 (ERCC excision repair 4, endonuclease catalytic subunit)
- WDR48 (WD repeat domain 48)
- SMARCAD1 (SWI/SNF-related, matrix-associated actin-dependent regulator of chromatin, subfamily a, containing DEAD/H box 1)
- ERCC6 (ERCC excision repair 6, chromatin remodeling factor)
- A0A8V1A9M9
- ZSWIM7 (zinc finger SWIM-type containing 7)
- MCM3 (minichromosome maintenance complex component 3)
- PSMD14 (proteasome 26S subunit, non-ATPase 14)
- RFWD3 (ring finger and WD repeat domain 3)
- RAD54L (RAD54-like (S. cerevisiae))
- NABP2 (nucleic acid binding protein 2)
- ZFYVE26 (zinc finger FYVE-type containing 26)
- HUS1 (HUS1 checkpoint clamp component)
- MCM6 (minichromosome maintenance complex component 6)
- KDM2A (lysine (K)-specific demethylase 2A)
- ASTE1 (asteroid homolog 1)
- RAD51C (RAD51 paralog C)
- RMI2 (RecQ mediated genome instability 2)
- TOPBP1 (topoisomerase (DNA) II binding protein 1)
- RAD51AP1 (RAD51 associated protein 1)
- BRD9 (bromodomain containing 9)
- MCM4 (minichromosome maintenance complex component 4)
- GEN1 (GEN1, Holliday junction 5' flap endonuclease)
- RAD52 (RAD52 homolog, DNA repair protein)
- RAD21 (RAD21 cohesin complex component)
- MCM8 (minichromosome maintenance 8 homologous recombination repair factor)

GO term: double-strand break repair
The repair of double-strand breaks in DNA via homologous and nonhomologous mechanisms to reform a continuous DNA helix.
Identifier: GO:0006302
Parent terms: is a DNA repair
Child terms with annotated genes: double-strand break repair via homologous recombination (86); DNA double-strand break processing (15); double-strand break repair via nonhomologous end joining (33); double-strand break repair via single-strand annealing (5); mitochondrial double-strand break repair (1); double-strand break repair involved in meiotic recombination (8)
